mitochondrial respiratory chain complex I assembly
Arabidopsis thaliana, Gene Ontology annotations

The aggregation, arrangement and bonding together of a set of components to form mitochondrial respiratory chain complex I.

Identifier: GO:0032981
Synonyms: mitochondrial complex I assembly; mitochondrial NADH dehydrogenase complex (ubiquinone) assembly
Parent terms: is a NADH dehydrogenase complex assembly; is a mitochondrial respiratory chain complex assembly
Aspect: biological process
Evidence codes: IBA biological aspect of ancestor; IEA electronic annotation; IMP mutant phenotype

Genes annotated directly (12):
- AT1G52620 (Pentatricopeptide repeat (PPR) superfamily protein): acts upstream of or within, IMP PMID:28332713
- AT1G66345 (Pentatricopeptide repeat (PPR) superfamily protein): acts upstream of or within, IMP PMID:30053059
- AT2G44525 (NADH dehydrogenase ubiquinone 1 alpha subcomplex assembly factor-like protein (DUF498/DUF598)): involved in, IEA; IBA
- AT3G16010 (Pentatricopeptide repeat (PPR-like) superfamily protein): acts upstream of or within, IMP PMID:30053059
- AT3G28700 (NADH dehydrogenase ubiquinone complex I, assembly factor-like protein (DUF185)): involved in, IBA; IEA
- AT3G60150 (NADH dehydrogenase ubiquinone 1 alpha subcomplex assembly factor-like protein (DUF498/DUF598)): involved in, IEA
- AT4G01400 (oligomeric golgi complex subunit-like protein): acts upstream of or within, IMP PMID:30053059
- AT4G31010 (RNA-binding CRS1 / YhbY (CRM) domain-containing protein): acts upstream of or within, IMP PMID:23646912
- AT5G63000 (Mitochondrial import inner membrane translocase subunit Tim17/Tim22/Tim23 family protein): involved in, IEA
- EMB1793 (LYR family of Fe/S cluster biogenesis protein): acts upstream of or within, IMP PMID:31601645
- INDH (INDH1(iron-sulfur protein required for NADH dehydrogenase)): involved in, IMP PMID:24179128; IBA; IEA
- RUG3 (Regulator of chromosome condensation (RCC1) family protein): acts upstream of or within, IMP PMID:21623974

Genes annotated directly: involved in, IBA (7):
- AT3G62790 (NADH-ubiquinone oxidoreductase-like protein)
- AT2G47690 (NADH-ubiquinone oxidoreductase-like protein)
- FRO1
- AT1G22800 (S-adenosyl-L-methionine-dependent methyltransferases superfamily protein)
- AT1G17350 (NADH:ubiquinone oxidoreductase intermediate-associated protein 30)
- AT1G72420 (NADH:ubiquinone oxidoreductase intermediate-associated protein 30)
- AT1G62730 (Terpenoid synthases superfamily protein)
